Organism: Homo sapiens
Source: GenCC gene-disease validity submissions

Genes (1):
- SOX17 (SRY-box transcription factor 17): strong (autosomal dominant, Ambry Genetics); limited (autosomal dominant, Labcorp Genetics (formerly Invitae)) PMID:20960469 PMID:27884173; limited (autosomal dominant, PanelApp Australia) PMID:20960469 PMID:29650961; definitive (autosomal dominant, G2P) PMID:20960469

Disease: vesicoureteral reflux 3
Identifier: MONDO:0013356
